Organism: Homo sapiens
Source: Gene Ontology annotations
Aspect: cellular component
Evidence codes: IBA biological aspect of ancestor; IEA electronic annotation; IPI physical interaction

Genes annotated directly (3):
- TRMT6: part of, IPI PMID:26470919; IEA; IBA
- TRMT61A: part of, IPI PMID:26470919; IEA; IBA
- TRMT61B: part of, IEA; IBA

GO term: tRNA (m1A) methyltransferase complex
A protein complex involved in the catalysis of the formation of the modified nucleotide 1-methyladenosine (m1A) in tRNA. In yeast, it is a heterotetramer of two subunits, Gcd10p and Gcd14p, while in bacteria and archaea it is a homotetramer.
Identifier: GO:0031515
Parent terms: is a tRNA methyltransferase complex
